ovarian follicle
Danio rerio, FishEnrichr library Anatomy GeneRIF Predicted zscore

Set type: genes predicted for the term from their co-expression with genes already linked to it

Genes (43):
- myh9a (myosin, heavy chain 9a, non-muscle)
- mid1ip1l (MID1 interacting protein 1, like)
- cdh1 (cadherin 1, type 1, E-cadherin (epithelial))
- cyp11a1.1 (cytochrome P450 family 11 subfamily A member 1, tandem duplicate 1)
- buc (bucky ball)
- wnt8a (wingless-type MMTV integration site family, member 8a)
- ntn4 (netrin 4)
- ildr1b (immunoglobulin like domain containing receptor 1b)
- rab8a (RAB8A, member RAS oncogene family)
- mtrex (Mtr4 exosome RNA helicase)
- foxj1a (forkhead box J1a)
- fdx1 (ferredoxin 1)
- kif11 (kinesin family member 11)
- shbg (sex hormone-binding globulin)
- lnx2b (ligand of numb-protein X 2b)
- uhrf1 (ubiquitin-like with PHD and ring finger domains 1)
- aplnra (apelin receptor a)
- dnmt1 (DNA methyltransferase 1)
- ninl (ninein-like)
- ttpa (tocopherol (alpha) transfer protein)
- slc2a10 (solute carrier family 2 member 10)
- rac1a (Rac family small GTPase 1a)
- osbpl2b (oxysterol binding protein-like 2b)
- nanog (nanog homeobox)
- mst1 (macrophage stimulating 1)
- anln (anillin, actin binding protein)
- ehd1b (EH domain containing 1b)
- trpv4 (transient receptor potential cation channel, subfamily V, member 4)
- hmmr (hyaluronan mediated motility receptor)
- tpcn2 (two pore segment channel 2)
- epcam (epithelial cell adhesion molecule)
- plxnb2a.1 (plexin b2a, tandem duplicate 1)
- cetn4 (centrin 4)
- gdf3 (growth differentiation factor 3)
- leg1.1 (liver-enriched gene 1, tandem duplicate 1)
- esr2a (estrogen receptor 2a)
- aurkb (aurora kinase B)
- ift57 (intraflagellar transport 57 homolog (Chlamydomonas))
- desi2 (desumoylating isopeptidase 2)
- p2rx4a (purinergic receptor P2X, ligand-gated ion channel, 4a)
- brca2 (BRCA2 DNA repair associated)
- urb2 (URB2 ribosome biogenesis homolog)
- tjp3 (tight junction protein 3)
